regulation of natural killer cell differentiation (GO:0032823)
Mus musculus, miEAA, GO Annotations indirect mature

microRNAs (3):
mmu-let-7b-5p, mmu-miR-218-5p, mmu-miR-30e-5p
